Relations of Homo sapiens RBM42 in curated interaction databases, through Pathway Commons

RBM42 interacts with ABCE1 (BioGRID) [PMID 35271311]; ACE2 (BioGRID) [PMID 34709727]; ACIN1 (BioGRID) [PMID 35271311]; ALYREF (BioGRID) [PMID 35271311]; APP (BioGRID) [PMID 21244100, 21832049]; ARIH1 (IntAct/BioGRID) [PMID 28514442]; ATXN2 (BioGRID) [PMID 35271311]; BAG4 (BioGRID) [PMID 34133714]; BRIX1 (BioGRID) [PMID 35271311]; C11orf98 (BioGRID) [PMID 35271311]; C9orf78 (BioGRID) [PMID 35241646]; CAMK2B (IntAct/BioGRID) [PMID 28514442, 33961781]; CAMK2D (IntAct/BioGRID) [PMID 28514442, 33961781]; CAMK2G (IntAct/BioGRID) [PMID 28514442, 33961781]; CAND1 (IntAct/BioGRID) [PMID 21145461]; CAPNS2 (BioGRID) [PMID 33961781]; CASP8 (IntAct) [PMID 34591642]; CCDC124 (BioGRID) [PMID 35271311]; CCDC32 (BioGRID) [PMID 33961781]; CCDC60 (IntAct/BioGRID) [PMID 28514442]; CD2BP2 (BioGRID) [PMID 28561026, 35271311]; CDC5L (BioGRID) [PMID 35271311]; CENPL (BioGRID) [PMID 33961781]; CEP55 (BioGRID) [PMID 34133714]; CHAC2 (BioGRID) [PMID 33961781].
RBM42 interacts with CIT (BioGRID) [PMID 31586073]; CKMT2 (BioGRID) [PMID 35271311]; COPS5 (IntAct/BioGRID) [PMID 21145461]; CPSF6 (BioGRID) [PMID 35271311]; DDRGK1 (BioGRID) [PMID 32807901]; DDX21 (BioGRID) [PMID 35271311]; DDX23 (BioGRID) [PMID 35271311]; DDX5 (BioGRID) [PMID 35271311]; DHX30 (BioGRID) [PMID 35271311]; DHX57 (BioGRID) [PMID 35271311]; DHX9 (BioGRID) [PMID 35271311]; DIMT1 (BioGRID) [PMID 35271311]; DMRTB1 (BioGRID) [PMID 34133714]; DRG1 (BioGRID) [PMID 35271311]; EFTUD2 (BioGRID) [PMID 35271311]; EIF2S1 (BioGRID) [PMID 35271311]; EIF2S2 (BioGRID) [PMID 35271311]; EIF2S3 (BioGRID) [PMID 35271311]; EIF3A (BioGRID) [PMID 35271311]; EIF3B (BioGRID) [PMID 35271311]; EIF3C (BioGRID) [PMID 35271311]; EIF3E (BioGRID) [PMID 35271311]; EIF3G (BioGRID) [PMID 35271311]; EIF3H (BioGRID) [PMID 35271311]; EIF3I (BioGRID) [PMID 35271311].
RBM42 interacts with EIF3J (BioGRID) [PMID 35271311]; EIF3K (BioGRID) [PMID 35271311]; EIF3L (BioGRID) [PMID 35271311]; EIF3M (BioGRID) [PMID 35271311]; EIF4A1 (BioGRID) [PMID 35271311]; EIF4A2 (BioGRID) [PMID 35271311]; EIF4B (BioGRID) [PMID 35271311]; EIF4E (BioGRID) [PMID 35271311]; EIF4G1 (BioGRID) [PMID 35271311]; EIF6 (BioGRID) [PMID 35271311]; ERH (BioGRID) [PMID 35271311]; ESR1 (IntAct/BioGRID) [PMID 31527615]; ESR2 (BioGRID) [PMID 29509190]; FAM120A (IntAct/BioGRID) [PMID 28514442]; FASTKD2 (IntAct/BioGRID) [PMID 28514442]; FBXO38 (BioGRID) [PMID 30804394]; FHL3 (IntAct/BioGRID/HPRD) [PMID 16189514]; FMR1 (BioGRID) [PMID 35271311]; FXR2 (BioGRID) [PMID 35271311]; FZR1 (BioGRID) [PMID 33306668]; GAK (BioGRID) [PMID 35271311]; GNL2 (BioGRID) [PMID 35271311]; GNL3 (BioGRID) [PMID 35271311]; GSDMA (BioGRID) [PMID 33961781]; GTPBP4 (BioGRID) [PMID 35271311].
RBM42 interacts with H4C1 (BioGRID) [PMID 30804502]; H4C11 (BioGRID) [PMID 30804502]; H4C12 (BioGRID) [PMID 30804502]; H4C13 (BioGRID) [PMID 30804502]; H4C14 (BioGRID) [PMID 30804502]; H4C15 (BioGRID) [PMID 30804502]; H4C16 (BioGRID) [PMID 30804502]; H4C2 (BioGRID) [PMID 30804502]; H4C3 (BioGRID) [PMID 30804502]; H4C4 (BioGRID) [PMID 30804502]; H4C5 (BioGRID) [PMID 30804502]; H4C6 (BioGRID) [PMID 30804502]; H4C8 (BioGRID) [PMID 30804502]; H4C9 (BioGRID) [PMID 30804502]; HDGFL3 (BioGRID) [PMID 33961781]; HDLBP (BioGRID) [PMID 36244648]; HECW2 (BioGRID) [PMID 24163370]; HNF4A (BIND) [PMID 14988562]; HNRNPA0 (BioGRID) [PMID 34133714, 35271311]; HNRNPA1 (BioGRID) [PMID 35271311]; HNRNPA2B1 (BioGRID) [PMID 35271311]; HNRNPA3 (BioGRID) [PMID 35271311]; HNRNPDL (BioGRID) [PMID 35271311]; HNRNPK (IntAct/BioGRID/HPRD) [PMID 16189514, 22365833, 29892012, 34133714, 35271311]; HNRNPL (BioGRID) [PMID 35271311].
RBM42 interacts with HNRNPR (BioGRID) [PMID 35271311]; HNRNPU (BioGRID) [PMID 35271311]; HNRNPUL2 (BioGRID) [PMID 35271311]; ICE2 (BioGRID) [PMID 33961781]; IGF2BP1 (BioGRID) [PMID 35271311]; IGF2BP3 (BioGRID) [PMID 35271311]; ILF2 (BioGRID) [PMID 35271311]; ILF3 (BioGRID) [PMID 35271311]; KRR1 (BioGRID) [PMID 33961781]; KRTCAP2 (BioGRID) [PMID 35271311]; KTN1 (BioGRID) [PMID 35271311]; LARP1 (BioGRID) [PMID 35271311]; LARP4 (BioGRID) [PMID 35271311]; LARP4B (BioGRID) [PMID 35271311]; LARP7 (BioGRID) [PMID 35271311]; LAS1L (BioGRID) [PMID 35271311]; LIN28A (IntAct) [PMID 34816099]; LRRK2 (IntAct) [PMID 31046837]; LSM2 (BioGRID) [PMID 35271311]; LSM4 (BioGRID) [PMID 35271311]; LSM5 (IntAct/BioGRID) [PMID 28514442, 33961781]; LSM6 (BioGRID) [PMID 35271311]; LSM7 (BioGRID) [PMID 33961781]; LTV1 (BioGRID) [PMID 35271311]; LYAR (BioGRID) [PMID 35271311].
RBM42 interacts with MAFB (BioGRID) [PMID 31822558]; MALSU1 (IntAct/BioGRID) [PMID 28514442]; METAP1 (BioGRID) [PMID 26344197]; MFAP1 (BioGRID) [PMID 35271311]; MRPS10 (BioGRID) [PMID 35271311]; MRPS14 (IntAct/BioGRID) [PMID 28514442]; MRPS17 (BioGRID) [PMID 35271311]; MRPS2 (IntAct/BioGRID) [PMID 28514442]; MRPS21 (IntAct/BioGRID) [PMID 28514442]; MRPS23 (BioGRID) [PMID 35271311]; MRPS24 (IntAct/BioGRID) [PMID 28514442]; MRPS26 (IntAct/BioGRID) [PMID 28514442]; MRPS31 (IntAct/BioGRID) [PMID 28514442]; MRPS33 (IntAct/BioGRID) [PMID 28514442]; MRPS35 (IntAct/BioGRID) [PMID 28514442]; MRPS5 (IntAct/BioGRID) [PMID 28514442]; MRPS7 (IntAct/BioGRID) [PMID 28514442]; MRPS9 (IntAct/BioGRID) [PMID 28514442]; MTDH (BioGRID) [PMID 35271311]; MTERF3 (IntAct/BioGRID) [PMID 28514442]; MYC (BioGRID) [PMID 35013218]; MYCN (BioGRID) [PMID 35013218]; NADK (IntAct/BioGRID) [PMID 28514442]; NCBP1 (BioGRID) [PMID 35271311]; NCBP2 (BioGRID) [PMID 35271311].
RBM42 interacts with NCL (BioGRID) [PMID 22939629, 35271311]; NEUROG1 (BioGRID) [PMID 33961781]; NGRN (IntAct/BioGRID) [PMID 28514442]; NKRF (BioGRID) [PMID 35271311]; NOB1 (BioGRID) [PMID 35271311]; NOMO3 (BioGRID) [PMID 35271311]; NOP16 (BioGRID) [PMID 35271311]; NPM1 (BioGRID) [PMID 35271311]; NTRK1 (BioGRID) [PMID 25921289]; NUCKS1 (BioGRID) [PMID 22939629]; NUFIP2 (BioGRID) [PMID 35271311]; NUP88 (BioGRID) [PMID 22939629, 26344197]; OBSL1 (BioGRID) [PMID 31343991]; OGT (BioGRID) [PMID 32994395]; PA2G4 (BioGRID) [PMID 35271311]; PABPC1 (BioGRID) [PMID 35271311]; PCBP1 (IntAct/BioGRID/HPRD) [PMID 16713569]; PDCD4 (BioGRID) [PMID 35271311]; PLEKHA4 (BioGRID) [PMID 31091453]; PNN (BioGRID) [PMID 35271311]; POP1 (BioGRID) [PMID 35271311]; PPIH (BioGRID) [PMID 35271311]; PPIL1 (IntAct/BioGRID) [PMID 22365833]; PRP4K (BioGRID) [PMID 35271311]; PRPF19 (BioGRID) [PMID 35271311].
RBM42 interacts with PRPF3 (IntAct/BioGRID) [PMID 28514442, 33961781, 35271311]; PRPF31 (BioGRID) [PMID 35271311]; PRPF4 (IntAct/BioGRID) [PMID 19615732, 35271311]; PRPF6 (IntAct/BioGRID) [PMID 28514442, 35271311]; PRPF8 (BioGRID) [PMID 35271311]; PRR20A (BioGRID) [PMID 32296183]; PRR20B (BioGRID) [PMID 32296183]; PRR20C (BioGRID) [PMID 32296183]; PRR20D (IntAct/BioGRID) [PMID 32296183]; PRR20E (BioGRID) [PMID 32296183]; PRRC2A (BioGRID) [PMID 35271311]; PRRC2C (BioGRID) [PMID 35271311]; PSMA3 (IntAct/BioGRID) [PMID 25416956, 35271311]; PTCD1 (IntAct/BioGRID) [PMID 28514442]; PTCD3 (IntAct/BioGRID) [PMID 28514442]; QKI (IntAct/BioGRID) [PMID 28514442, 34133714]; RAB11B (IntAct/BioGRID) [PMID 28514442]; RAB11FIP5 (BioGRID) [PMID 33961781]; RACK1 (BioGRID) [PMID 35271311]; RAD18 (BioGRID) [PMID 31076518]; RAF1 (BioGRID) [PMID 36244648]; RAMAC (BioGRID) [PMID 26344197]; RAP1GDS1 (IntAct/BioGRID) [PMID 28514442]; RARA (BioGRID) [PMID 35271311]; RB1 (IntAct) [PMID 34591642].
RBM42 interacts with RBFOX2 (IntAct/BioGRID) [PMID 22365833, 34133714]; RBM22 (BioGRID) [PMID 35271311]; RBM39 (BioGRID) [PMID 35271311]; RBM4 (IntAct/BioGRID) [PMID 22365833]; RBM45 (IntAct/BioGRID) [PMID 28514442]; RBM8A (BioGRID) [PMID 35271311]; RBPMS (BioGRID) [PMID 34133714]; RBPMS2 (IntAct/BioGRID) [PMID 32296183]; RC3H1 (BioGRID) [PMID 30209976]; RCC1L (IntAct/BioGRID) [PMID 28514442]; RIGI (BioGRID) [PMID 32513696]; RNASE7 (BioGRID) [PMID 33961781]; RNPS1 (IntAct) [PMID 17353931]; RPL10 (BioGRID) [PMID 35271311]; RPL10A (BioGRID) [PMID 35271311]; RPL12 (BioGRID) [PMID 35271311]; RPL13 (BioGRID) [PMID 35271311]; RPL13A (BioGRID) [PMID 35271311]; RPL14 (BioGRID) [PMID 35271311]; RPL17 (BioGRID) [PMID 35271311]; RPL18 (BioGRID) [PMID 35271311]; RPL18A (BioGRID) [PMID 35271311]; RPL21 (BioGRID) [PMID 35271311]; RPL22 (BioGRID) [PMID 35271311]; RPL23A (BioGRID) [PMID 35271311].
RBM42 interacts with RPL24 (BioGRID) [PMID 35271311]; RPL27 (BioGRID) [PMID 35271311]; RPL27A (BioGRID) [PMID 35271311]; RPL28 (BioGRID) [PMID 35271311]; RPL3 (BioGRID) [PMID 35271311]; RPL30 (BioGRID) [PMID 35271311]; RPL31 (BioGRID) [PMID 35271311]; RPL34 (BioGRID) [PMID 35271311]; RPL35 (BioGRID) [PMID 35271311]; RPL36 (BioGRID) [PMID 35271311]; RPL36AL (BioGRID) [PMID 35271311]; RPL37A (BioGRID) [PMID 35271311]; RPL38 (BioGRID) [PMID 35271311]; RPL4 (BioGRID) [PMID 35271311]; RPL6 (BioGRID) [PMID 35271311]; RPL7 (BioGRID) [PMID 35271311]; RPL7A (BioGRID) [PMID 35271311]; RPL8 (BioGRID) [PMID 35271311]; RPL9 (BioGRID) [PMID 35271311]; RPL9P7 (BioGRID) [PMID 35271311]; RPL9P8 (BioGRID) [PMID 35271311]; RPLP0 (BioGRID) [PMID 35271311]; RPLP1 (BioGRID) [PMID 35271311]; RPLP2 (BioGRID) [PMID 35271311]; RPS10 (BioGRID) [PMID 35271311].
RBM42 interacts with RPS11 (BioGRID) [PMID 35271311]; RPS12 (BioGRID) [PMID 35271311]; RPS13 (BioGRID) [PMID 35271311]; RPS14 (IntAct/BioGRID) [PMID 28514442, 35271311]; RPS15 (BioGRID) [PMID 35271311]; RPS15A (BioGRID) [PMID 35271311]; RPS16 (BioGRID) [PMID 35271311]; RPS17 (BioGRID) [PMID 35271311]; RPS18 (BioGRID) [PMID 35271311]; RPS19 (BioGRID) [PMID 33961781, 35271311]; RPS2 (BioGRID) [PMID 33961781, 35271311]; RPS20 (BioGRID) [PMID 35271311]; RPS21 (BioGRID) [PMID 35271311]; RPS23 (BioGRID) [PMID 35271311]; RPS24 (BioGRID) [PMID 35271311]; RPS25 (BioGRID) [PMID 35271311]; RPS26 (BioGRID) [PMID 35271311]; RPS27 (BioGRID) [PMID 35271311]; RPS27L (BioGRID) [PMID 35271311]; RPS28 (BioGRID) [PMID 35271311]; RPS29 (BioGRID) [PMID 35271311]; RPS3 (BioGRID) [PMID 35271311]; RPS3A (BioGRID) [PMID 35271311]; RPS4X (BioGRID) [PMID 35271311]; RPS5 (BioGRID) [PMID 35271311].
RBM42 interacts with RPS6 (BioGRID) [PMID 35271311]; RPS7 (BioGRID) [PMID 35271311]; RPS8 (BioGRID) [PMID 35271311]; RPS9 (BioGRID) [PMID 35271311]; RPSA (BioGRID) [PMID 35271311]; RPUSD3 (IntAct/BioGRID) [PMID 28514442]; RPUSD4 (IntAct/BioGRID) [PMID 28514442]; RRBP1 (BioGRID) [PMID 35271311]; RRP1B (BioGRID) [PMID 35271311]; SAP18 (BioGRID) [PMID 35271311]; SART1 (IntAct/BioGRID) [PMID 28514442, 33961781, 35271311]; SDAD1 (BioGRID) [PMID 35271311]; SEC61A1 (BioGRID) [PMID 35271311]; SEC61G (BioGRID) [PMID 35271311]; SERBP1 (BioGRID) [PMID 28695742, 33961781, 35271311]; SF3B2 (BioGRID) [PMID 22939629]; SFSWAP (BioGRID) [PMID 34133714]; SLC33A1 (IntAct/BioGRID) [PMID 28514442]; SLC35B3 (BioGRID) [PMID 33961781]; SMNDC1 (BioGRID) [PMID 26344197]; SNIP1 (BioGRID) [PMID 35945219]; SNRNP200 (BioGRID) [PMID 35271311]; SNRNP27 (IntAct/BioGRID) [PMID 28514442]; SNRNP40 (BioGRID) [PMID 26186194, 35271311, 37689310]; SNRNP70 (BioGRID) [PMID 29802200].
RBM42 interacts with SNRPA (IntAct/BioGRID) [PMID 22365833, 34133714, 35271311]; SNRPB (BioGRID) [PMID 35271311]; SNRPD1 (BioGRID) [PMID 35271311]; SNRPD2 (BioGRID) [PMID 35271311]; SNRPD3 (BioGRID) [PMID 35271311]; SNRPE (IntAct/BioGRID) [PMID 28514442, 33961781]; SNRPF (BioGRID) [PMID 35271311]; SNRPG (BioGRID) [PMID 28514442]; SNRPGP15 (IntAct) [PMID 28514442]; SNRPN (IntAct/BioGRID) [PMID 28514442]; SNU13 (BioGRID) [PMID 35271311]; SNW1 (BioGRID) [PMID 35271311]; SRP68 (BioGRID) [PMID 35271311]; SRPK1 (BioGRID) [PMID 35271311]; SRPRA (BioGRID) [PMID 35271311]; SRRM1 (BioGRID) [PMID 35271311]; SRRT (BioGRID) [PMID 35271311]; SRSF9 (BioGRID) [PMID 35271311]; SSR3 (BioGRID) [PMID 35271311]; STAU1 (BioGRID) [PMID 35271311]; SUPV3L1 (IntAct/BioGRID) [PMID 28514442]; SYNCRIP (BioGRID) [PMID 35271311]; TEX10 (BioGRID) [PMID 35271311]; THOC7 (BioGRID) [PMID 35271311]; THRAP3 (BioGRID) [PMID 35271311].
RBM42 interacts with TMCO1 (BioGRID) [PMID 35271311]; TNFSF10 (BioGRID) [PMID 33961781]; TRIM67 (BioGRID) [PMID 36215168]; TRMT1L (BioGRID) [PMID 35271311]; TRNAU1AP (BioGRID) [PMID 34133714]; TRUB2 (IntAct/BioGRID) [PMID 28514442]; TSR1 (BioGRID) [PMID 35271311]; TXNL4A (BioGRID) [PMID 35271311]; UFL1 (BioGRID) [PMID 32807901]; USP10 (BioGRID) [PMID 35271311]; USP39 (BioGRID) [PMID 35271311]; VAPA (BioGRID) [PMID 35271311]; WBP4 (BioGRID) [PMID 34133714]; YARS2 (IntAct/BioGRID) [PMID 28514442]; YLPM1 (BioGRID) [PMID 35271311]; ZC3H11A (BioGRID) [PMID 35271311]; ZC3H15 (BioGRID) [PMID 35271311]; ZC3H18 (BioGRID) [PMID 29298432, 35271311]; ZNF280A (IntAct/BioGRID) [PMID 28514442]; ZNF326 (BioGRID) [PMID 35271311]; ZNF622 (BioGRID) [PMID 35271311]; ZRANB1 (BioGRID) [PMID 35944360].
RBM42 is in a complex with DDX23 (IntAct) [PMID 14681455, 26912367, 30765414, 30975767]; EFTUD2 (IntAct) [PMID 14681455, 26912367, 30765414, 30975767]; LSM2 (IntAct) [PMID 14681455, 26912367, 30765414, 30975767]; LSM3 (IntAct) [PMID 14681455, 26912367, 30765414, 30975767]; LSM4 (IntAct) [PMID 14681455, 26912367, 30765414, 30975767]; LSM5 (IntAct) [PMID 14681455, 26912367, 30765414, 30975767]; LSM6 (IntAct) [PMID 14681455, 26912367, 30765414, 30975767]; LSM7 (IntAct) [PMID 14681455, 26912367, 30765414, 30975767]; LSM8 (IntAct) [PMID 14681455, 26912367, 30765414, 30975767]; PRPF31 (IntAct) [PMID 14681455, 26912367, 30765414, 30975767]; PRPF4 (IntAct) [PMID 14681455, 26912367, 30765414, 30975767]; PRPF6 (IntAct) [PMID 14681455, 26912367, 30765414, 30975767]; PRPF8 (IntAct) [PMID 14681455, 26912367, 30765414, 30975767]; SART1 (IntAct) [PMID 14681455, 26912367, 30765414, 30975767]; SNRNP200 (IntAct) [PMID 14681455, 26912367, 30765414, 30975767]; SNRNP27 (IntAct) [PMID 14681455, 26912367, 30765414, 30975767]; SNRNP40 (IntAct) [PMID 14681455, 26912367, 30765414, 30975767]; SNRPA (IntAct) [PMID 14681455, 26912367, 30765414, 30975767]; SNRPB (IntAct) [PMID 14681455, 26912367, 30765414, 30975767]; SNRPD1 (IntAct) [PMID 14681455, 26912367, 30765414, 30975767]; SNRPD2 (IntAct) [PMID 14681455, 26912367, 30765414, 30975767]; SNRPD3 (IntAct) [PMID 14681455, 26912367, 30765414, 30975767]; SNRPE (IntAct) [PMID 14681455, 26912367, 30765414, 30975767]; SNRPF (IntAct) [PMID 14681455, 26912367, 30765414, 30975767]; SNRPG (IntAct) [PMID 14681455, 26912367, 30765414, 30975767].
RBM42 is in a complex with SNU13 (IntAct) [PMID 14681455, 26912367, 30765414, 30975767]; TXNL4A (IntAct) [PMID 14681455, 26912367, 30765414, 30975767]; USP39 (IntAct) [PMID 14681455, 26912367, 30765414, 30975767].